Organism: Mus musculus
Source: miEAA, miRBase Seed family mature

microRNAs (1):
mmu-miR-5120

microRNA set: UUGGGGC
